Phenotype: Childhood-onset truncal obesity
Species: Homo sapiens
Database: Human Phenotype Ontology gene annotations
Description: Truncal obesity with onset during childhood, defined as between 2 and 10 years of age.
Identifier: HP:0008915
Synonyms: Truncal obesity apparent in childhood
Parent terms: is a Truncal obesity

Genes with this phenotype in their diseases (31):
- BBS10 (Bardet-Biedl syndrome 10): Bardet-Biedl syndrome (ORPHA:110, very frequent)
- BBS9 (Bardet-Biedl syndrome 9): Bardet-Biedl syndrome (ORPHA:110, very frequent)
- BBS1 (Bardet-Biedl syndrome 1): Bardet-Biedl syndrome (ORPHA:110, very frequent)
- TTC8 (tetratricopeptide repeat domain 8): Bardet-Biedl syndrome (ORPHA:110, very frequent)
- MKKS (MKKS centrosomal shuttling protein): Bardet-Biedl syndrome (ORPHA:110, very frequent)
- BBS7 (Bardet-Biedl syndrome 7): Bardet-Biedl syndrome (ORPHA:110, very frequent)
- CFAP418 (cilia and flagella associated protein 418): Bardet-Biedl syndrome (ORPHA:110, very frequent)
- IFT27 (intraflagellar transport 27): Bardet-Biedl syndrome (ORPHA:110, very frequent)
- BBS12 (Bardet-Biedl syndrome 12): Bardet-Biedl syndrome (ORPHA:110, very frequent)
- BBS4 (Bardet-Biedl syndrome 4): Bardet-Biedl syndrome (ORPHA:110, very frequent)
- BBS2 (Bardet-Biedl syndrome 2): Bardet-Biedl syndrome (ORPHA:110, very frequent)
- POMC (proopiomelanocortin): Obesity due to pro-opiomelanocortin deficiency (ORPHA:71526, frequent)
- IFT74 (intraflagellar transport 74): Bardet-Biedl syndrome (ORPHA:110, very frequent)
- NPHP1 (nephrocystin 1): Bardet-Biedl syndrome (ORPHA:110, very frequent)
- INPP5E (inositol polyphosphate-5-phosphatase E): MORM syndrome (OMIM:610156, 14/14)
- PCSK1 (proprotein convertase subtilisin/kexin type 1): Obesity due to prohormone convertase I deficiency (ORPHA:71528, frequent)
- MKS1 (MKS transition zone complex subunit 1): Bardet-Biedl syndrome (ORPHA:110, very frequent)
- BBS5 (Bardet-Biedl syndrome 5): Bardet-Biedl syndrome (ORPHA:110, very frequent)
- ARL6 (ARF like GTPase 6): Bardet-Biedl syndrome (ORPHA:110, very frequent)
- LZTFL1 (leucine zipper transcription factor like 1): Bardet-Biedl syndrome (ORPHA:110, very frequent)
- IFT172 (intraflagellar transport 172): Bardet-Biedl syndrome (ORPHA:110, very frequent)
- CEP19 (centrosomal protein 19): Bardet-Biedl syndrome (ORPHA:110, very frequent)
- MC4R (melanocortin 4 receptor): Obesity due to melanocortin 4 receptor deficiency (ORPHA:71529, frequent)
- SDCCAG8 (SHH signaling and ciliogenesis regulator SDCCAG8): Bardet-Biedl syndrome (ORPHA:110, very frequent)
- SCLT1 (sodium channel and clathrin linker 1): Bardet-Biedl syndrome (ORPHA:110, very frequent)
- CEP290 (centrosomal protein 290): Bardet-Biedl syndrome (ORPHA:110, very frequent)
- TRIM32 (tripartite motif containing 32): Bardet-Biedl syndrome (ORPHA:110, very frequent)
- SCAPER (S-phase cyclin A associated protein in the ER): Bardet-Biedl syndrome (ORPHA:110, very frequent)
- WDPCP (WD repeat containing planar cell polarity effector): Bardet-Biedl syndrome (ORPHA:110, very frequent)
- VPS13B (vacuolar protein sorting 13 homolog B): Cohen syndrome (OMIM:216550)
- BBIP1 (BBSome interacting protein 1): Bardet-Biedl syndrome (ORPHA:110, very frequent)
